Organism: Caenorhabditis elegans
Source: Gene Ontology annotations
Aspect: biological process
Evidence codes: IBA biological aspect of ancestor; IEA electronic annotation

Genes annotated directly (1):
- tgs-1 (Trimethylguanosine synthase): involved in, IEA; IBA

GO term: 7-methylguanosine cap hypermethylation
Hypermethylation of the 7-(mono)methylguanosine (m(7)G) cap structure at the 2' position of the guanosine residue to convert a mono-methylated cap to a 2,2,7-trimethylguanosine cap structure. This type of cap modification occurs on small nuclear RNAs (snRNAs) and small nucleolar RNAs (snoRNAs) and is dependent on prior guanine-N7 methylation.
Identifier: GO:0036261
Synonyms: 2,2,7-trimethylguanosine cap formation; conversion of m(7)G to m(3)G; m(7)G cap hypermethylation; TMG cap formation
Parent terms: is a RNA methylation; is a RNA capping
